Transcription factor: REXO4 (RNA exonuclease 4)
Species: Homo sapiens
Database: ChEA3 tissue library, all tissues
Content: genes co-expressed with the factor in samples of this tissue

Co-expressed genes (300):
PRPF19, DDX54, PES1, SENP3, ATAD3A, EIF3B, U2AF2, TRIM28, SRM, DHX37, MYBBP1A, NELFB, NCLN, ZMYND19, HDGF, IRAK1, PTGES2, RPL27, WDR5, SMG5, KHSRP, NOC2L, MRPL12, MYBL2, EIF4G1,
VARS1, TOMM40, LMNB2, PTBP1, RPL8, SSRP1, SART1, LRRC59, RBM42, MRPS34, PPP1R14B, NACC1, CARM1, AKT1S1, LONP1, TRIP6, THOP1, RPL7A, RRS1, PRMT1, PPM1G, CLUH, AHCY, USP5, HNRNPAB,
PSMD3, PPAN, POLRMT, NME2, TRAP1, ISOC2, ZNF598, CDC37, RANGAP1, PDAP1, EIF5A, PTPA, EEF2, UPF1, RPL12, MAZ, ADRM1, RAB35, HNRNPUL1, CDC34, TMEM250, AURKAIP1, PRELID1, HNRNPL, INCENP,
KLF16, RCC1, DAZAP1, YBX1, ALYREF, ZNF787, HNRNPM, TUFM, CIZ1, NAA10, RPUSD1, GCN1, GATAD2A, C1QBP, CCDC86, RPS10, PRKCSH, CENPB, AP3D1, PPP5C, PRCC, RNF40, SPINDOC, SHMT2, TKT,
ENTR1, NSUN2, CCAR2, SMARCD2, RAVER1, PPP6R1, EEF1D, E2F1, NPM3, IPO4, H2AX, CHCHD10, FKBP4, SRRT, FBL, NOP14, CTDNEP1, CCHCR1, SNRPA, RPS2, SMPD4, BAG6, CHERP, APH1A, UBE2S,
TAF15, SLC25A10, RPS17, RPS9, SLC4A2, LMNB1, ANAPC2, TRMT61A, UBTF, UBE2M, EIF3G, SF3A2, YKT6, TRAF7, ILF3, GFER, RPL29, STUB1, PRRC2A, POLD1, CYC1, RCC2, PHB1, PHB2, WDR4,
NOP9, GIPC1, TEAD4, TTLL12, ZNF777, AP1S1, BAX, HSPBP1, MOGS, CCT7, SZRD1, GTF2H4, PA2G4, SLC27A4, EIF3C, STIP1, CAD, SLC25A1, MEN1, GANAB, EIF4H, VCP, CHTF8, DCAF15, MCM2,
ERF, FBXL19, COASY, KIFC1, SGTA, SDF4, ELAC2, RRP1, PABPC4, CDK16, CNOT3, INO80E, CLPTM1, PHRF1, POLD2, MCM5, GNB2, MRPL37, GPS1, CCDC71, PKM, SCAF1, RAB5C, RAD23B, RRP9,
EDF1, WDR18, E2F4, IMPDH2, RBM10, FTSJ3, SAMD1, MAPKAP1, STRN4, UBA1, SERBP1, TFDP1, FUBP3, RPL22, KPNB1, SNRPB, RPS2P5, XAB2, SCYL1, RPL28, CCDC85B, SAPCD2, MBD3, TCF3, EEF1G,
INTS1, ZNF768, APEH, TAOK2, KDM5C, RCC1L, DDX23, ARL6IP4, NOL6, HCFC1, RPSA, SSNA1, MRPL4, SLC1A5, DPH2, REXO1, MTA2, CSNK1G2, RAC3, PYCR1, RPL18, TCOF1, HIRA, KIAA2013, SUPT5H,
NCAPD2, CCT3, CALR, MRPS2, ADCK2, ATXN2L, RNF187, SLC39A7, SF1, SCRIB, WDR46, TSSK5P, MAN1B1, SEC61A1, POLR2E, REPIN1, AKT1, ANKRD52, DHX38, TACC3, MCM4, TUBB4B, SLC39A1, PKN1, MTA1,
BLTP2, SMARCD1, LSM4, RNF126, SNAPC4, TPD52L2, AK2, DUS1L, CTB-50L17.10, FAM50A, GTPBP6, NDOR1, NOP2, BSG, CDCA5, DVL1, GRWD1, SLC25A6, CAPN15, PARP1, DAPK3, TWNK, AC005943.2, HNRNPF, ACIN1
